Set: Necrotizing fasciitis
Species: Homo sapiens
Database: Enrichr library DisGeNET
Set type: genes associated with a disease
Resource: https://www.disgenet.org

Genes (10):
PAGR1 AAK1 GAST RECK RAB3IL1 CXCL8 GALNS MYOM2 CD46 CTSB
